# positive regulation of protein polymerization (GO:0032273)

Organism: Saccharomyces cerevisiae
Source: YeastEnrichr library GO Biological Process 2018
Set type: genes annotated to a Gene Ontology biological process

Genes (15):
ASK1, BIM1, BNI1, BNR1, DAD1, DAD2, DAD3, DAD4, DAM1, DUO1, HSK3, NAP1, RHO5, SPC19, SPC34
